Disease: asthma (part 2 of 2)
Species: Rattus norvegicus
Database: Rat Genome Database disease ontology annotations
Description: A bronchial disease that is characterized by chronic inflammation and narrowing of the airways, which is caused by a combination of environmental and genetic factors. The disease has symptom recurring periods of wheezing (a whistling sound while breathing), has symptom chest tightness, has symptom shortness of breath, has symptom mucus production and has symptom coughing.
Identifier: DOID:2841
Synonyms: AS1; asthmas; bronchial asthma
Parent terms: is a respiratory allergy; is a bronchial disease; is a obstructive lung disease
Child terms with annotated genes: chronic asthma (111); acute asthma (6); Platelet-Activating Factor Acetylhydrolase Deficiency (1); neutrophilic asthma (3); Eosinophilic Asthma (5); Asthma and Nasal Polyps (1); steroid-resistant asthma (1)
Evidence codes: IAGP association of genotype and phenotype; IDA direct assay; IEP expression pattern; IGI genetic interaction; IMP mutant phenotype; ISO sequence orthology; ISS sequence or structural similarity

Genes annotated directly, continued:
- Kif3a: ISO from CTD PMID:21912604; ISO PMID:21912604 | susceptibility, ISO PMID:21912604
- Kit: ISO from ClinVar PMID:25741868
- Klhl40: ISO from ClinVar PMID:25741868
- Kmt2d: ISO from ClinVar PMID:21671394
- Krt19: ISO from CTD PMID:15478392
- Lama2: ISO from ClinVar PMID:25741868
- Ldlr: ISO from ClinVar PMID:20145306
- Lep: ISO PMID:19705789
- Lgals3: treatment, ISO PMID:16424226
- Lias: ISO from ClinVar PMID:17576681
- Lig4: ISO from ClinVar PMID:11779494
- Lmna: ISO from ClinVar PMID:10580070
- Lrba: ISO from ClinVar PMID:28492532
- Lrrc32: ISO PMID:37614425
- Lta: ISO PMID:17536219 | susceptibility, ISO PMID:15969671; ISO PMID:18947013
- Lta4h: IEP PMID:15715933; ISO PMID:12765316
- Ltc4s: ISO PMID:10970818; ISO PMID:12765316; ISO PMID:19080797; 1 more | onset, ISO PMID:12063521; ISO PMID:19080532 | treatment, ISO PMID:12360108; ISO PMID:12816731; ISO PMID:17097040; 1 more
- Lyst (lysosomal trafficking regulator): ISO from ClinVar PMID:28492532
- Lztr1: ISO from ClinVar PMID:24362817
- Lzts1: ISO from ClinVar PMID:28492532
- Man1b1: ISO from ClinVar PMID:24566669
- Man2b1: ISO from ClinVar PMID:28492532
- Map2k2: ISO from ClinVar PMID:22753777
- Mat1a: ISO from ClinVar PMID:28492532
- Mbl2: ISO PMID:22512728 | susceptibility, ISO PMID:22674410
- Med12: ISO from ClinVar PMID:28492532
- Mefv: ISO from ClinVar PMID:10090880 | susceptibility, ISO PMID:18219832
- Mif: IDA PMID:16455830; ISO PMID:17373669; ISO PMID:19317738; 1 more | severity, ISO PMID:16186482
- Mlh1: ISO from ClinVar PMID:25741868
- Mmp1: ISO from CTD PMID:24469321
- Mmp10: ISO from CTD PMID:16926187
- Mmp9: IEP PMID:16191269; ISO from CTD PMID:11742282; ISO PMID:19361849; 3 more
- Mogs: ISO from ClinVar PMID:25741868
- Mpo: ISO PMID:10731862; ISO from ClinVar PMID:15108282 | susceptibility, ISO PMID:19544176
- Mrpl3: ISO from ClinVar PMID:28492532
- Mrtfa: ISO from ClinVar PMID:28492532
- Ms4a2: ISO PMID:8817330 | susceptibility, ISO PMID:19218813; ISO PMID:19862939; ISO PMID:21320344
- Msh3: ISO from ClinVar PMID:25741868
- Msh6: ISO from ClinVar PMID:28492532
- mt-Atp6: ISO from ClinVar PMID:25741868
- mt-Co1: ISO from ClinVar PMID:15647368
- Mthfr: ISO PMID:20456312
- Muc1: ISO PMID:11802251
- Muc2: ISO PMID:11062147; ISO PMID:14594655
- Muc5ac: IEP PMID:17590487; ISO PMID:14594655; ISO PMID:17698377; 1 more | treatment, ISO PMID:21549818
- Muc5b: ISO PMID:11587997; ISO PMID:11802783
- Myb: ISO from CTD PMID:19198610
- Myd88: ameliorates, ISO PMID:26882889
- Myh6: ISO from ClinVar PMID:25741868
- Mylk: ISO PMID:17472811; ISO from ClinVar PMID:25741868 | severity, ISO PMID:17266121
- Myo1e: ISO from ClinVar PMID:28492532
- Nat1: ISO from CTD PMID:31809667
- Nat2: ISO PMID:20602614 | susceptibility, ISO PMID:16924569
- Neb: ISO from ClinVar PMID:25205138
- Nexmif: ISO from ClinVar PMID:25741868
- Nf1: ISO from ClinVar PMID:10712197
- Nfe2l2: severity, ISO PMID:21514635
- Ngf: ISO PMID:11737043; ISO PMID:12752594; ISO PMID:17497413; 1 more | severity, ISO PMID:17164945
- Ngfr (nerve growth factor receptor): ISO PMID:12540484; ISO PMID:16603479
- Nhlrc1: ISO from ClinVar PMID:12958597
- Nlrc4: ISO from ClinVar PMID:28492532
- Nlrp12 (NLR family, pyrin domain containing 12): ISO from ClinVar PMID:28492532
- Nlrp3: ISO from ClinVar PMID:11687797
- Nod1: ISO PMID:15718249; ISO PMID:15990792; ISO PMID:19968634; 1 more | susceptibility, ISO PMID:16918516; ISO PMID:30874883
- Nod2: ISO from ClinVar PMID:11385576; ISO PMID:21051079 | susceptibility, ISO PMID:16008671
- Nos1: ISO PMID:10833424 | susceptibility, ISO PMID:14767694; ISO PMID:20609134
- Nos2 (nitric oxide synthase 2): IEP PMID:21847581; IMP PMID:16540403; ISO PMID:11028658; 6 more | disease progression, ISO PMID:17161822 | severity, ISO PMID:17189532; ISO PMID:20841959 | susceptibility, ISO PMID:17177683
- Nos3: susceptibility, ISO PMID:16081038; ISO PMID:16837812; ISO PMID:18486767
- Npr2: ISO from ClinVar PMID:28492532
- Nps: ISO PMID:28463995
- Npsr1: ISO PMID:15073379; ISO from CTD PMID:15710598; ISO PMID:15710598; 7 more | severity, ISO PMID:23372674; ISO PMID:24239856 | susceptibility, ISO PMID:15764725
- Npy: ISO from CTD PMID:9731035
- Nqo1: ISO PMID:19027876; ISO from CTD PMID:20049212 | susceptibility, ISO PMID:19591959
- Nr3c1 (nuclear receptor subfamily 3, group C, member 1): IEP PMID:28297812; ISO PMID:15295049; ISO PMID:18396779 | severity, ISO PMID:18799869 | susceptibility, ISO PMID:21113676 | treatment, IDA PMID:20727335
- Nrxn1: ISO from ClinVar PMID:25741868
- Nsd2: ISO from ClinVar PMID:25741868
- Ntf3: ISO PMID:11737043; ISO PMID:17497413
- Ntf4: ISO PMID:17497413
- Ntrk1: IEP PMID:16708804; ISO PMID:20934630; ISO from ClinVar PMID:25741868
- Opa3 (outer mitochondrial membrane lipid metabolism regulator OPA3): ISO from ClinVar PMID:25741868
- Ormdl3: ISO from CTD PMID:21150878; ISO PMID:21150878; ISO PMID:22732088 | disease progression, ISO PMID:37877592
- P2ry12: ISO PMID:19822647; ISO PMID:22010907
- Pacs1: ISO from ClinVar PMID:28492532
- Parp1: ISO PMID:12594058; ISO from CTD PMID:18261157; ISO PMID:26205779 | treatment, ISO PMID:26205779
- Pcdh1: ISO PMID:19729670; ISO PMID:23050600 | exacerbates, ISO PMID:26227965
- Pdcd1: treatment, ISO PMID:26378990
- Pde4b: ISO from CTD PMID:21912604
- Pde4d: ISO from CTD PMID:19426955 | susceptibility, ISO PMID:19426955
- Pdgfb: IMP PMID:21216974; ISO PMID:21216974
- Pdgfra: ISO from ClinVar PMID:25741868
- Pgd (phosphogluconate dehydrogenase): ISO PMID:32570040
- Pgf: ISO PMID:22268141
- Phf11 (PHD finger protein 11): ISO PMID:20717939 | severity, ISO PMID:12754510 | susceptibility, ISO PMID:19672052
- Phip: ISO from ClinVar PMID:16199547
- Pid1: ISO PMID:34087431
- Pik3cd: ISO from ClinVar PMID:25741868
- Pik3cg: ISO PMID:18754810
- Pik3r2 (phosphoinositide-3-kinase regulatory subunit 2): ISO from ClinVar PMID:28492532
- Pin1: IMP PMID:18188456
- Pla2g4a (phospholipase A2 group 4A): IEP PMID:15557087
- Pla2g7: ISO from CTD PMID:10733466; ISO PMID:10733466
- Plau: ISO PMID:18519237; ISO from CTD PMID:21912604
- Plcb1: ISO from ClinVar PMID:25741868
- Plcg2: ISO from ClinVar PMID:25741868
- Plekhg5: ISO from ClinVar PMID:28492532
- Pnpo: ISO from ClinVar PMID:17216302
- Pold1 (DNA polymerase delta 1, catalytic subunit): ISO from ClinVar PMID:25741868
- Pole: ISO from ClinVar PMID:24033266
- Polr3h: ISO from ClinVar PMID:25741868
- Ppp2ca (protein phosphatase 2 catalytic subunit alpha): ISO from CTD PMID:22205926
- Prdm16: ISO from ClinVar PMID:24033266
- Prf1 (perforin 1): IDA PMID:21426642; ISO PMID:22250087
- Prg2: ISO PMID:22022864 | disease progression, ISO PMID:24450586 | severity, ISO PMID:16982448
- Prkar1a: ISO from ClinVar PMID:25741868
- Prmt1: IEP PMID:20423833
- Prmt2: IEP PMID:20423833
- Prmt3: IEP PMID:20423833
- Prmt5: IEP PMID:20423833
- Prnp: ISO PMID:19910028
- Proc: treatment, ISO PMID:26381519
- Prx: ISO from ClinVar PMID:28492532
- Psmg2: ISO from ClinVar PMID:28492532
- Pstpip1: ISO from ClinVar PMID:25741868
- Ptch1: ISO from ClinVar PMID:16301862
- Pten (phosphatase and tensin homolog): ISO from CTD PMID:17982072
- Ptgdr: ISO from ClinVar PMID:25741868 | susceptibility, ISO from OMIM; ISO PMID:17538632 | treatment, ISO PMID:21307858
- Ptgdr2 (prostaglandin D2 receptor 2): ISO PMID:18757520; ISO PMID:19392992; ISO from CTD PMID:27103662 | severity, ISO PMID:27079298 | treatment, ISO PMID:27503237; ISO PMID:28669561
- Ptger2: ISO PMID:37779537 | treatment, ISO PMID:34322123
- Ptger3: treatment, IMP PMID:23221044
- Ptgs2: IEP PMID:18097056; ISO PMID:19342146; ISO PMID:19862936; 1 more | severity, ISO PMID:18489027 | susceptibility, ISO PMID:15316498; ISO PMID:17573729
- Rad50: ISO from CTD PMID:24241537
- Rbm20: ISO from ClinVar PMID:19712804
- Rhoa: IEP PMID:18391481
- Rims1: ISO from ClinVar PMID:28492532
- Rlim: ISO from ClinVar PMID:25741868
- Rnase3: ISO from CTD PMID:12153692 | treatment, IEP PMID:32185952; IEP PMID:37138476
- Rps20: ISO from ClinVar PMID:17576681
- RT1-B: susceptibility, ISO PMID:21814517
- RT1-Ba: ISO PMID:10051703; ISO from CTD PMID:10792356; ISO PMID:11802952; 2 more
- RT1-Bb (RT1 class II, locus Bb): ISO from CTD PMID:10792356; ISO PMID:11802952; ISO PMID:12890388; 2 more | disease progression, ISO PMID:20214848 | susceptibility, ISO PMID:20159242
- RT1-Da (RT1 class II, locus Da): susceptibility, ISO PMID:20159242
- RT1-Db1: ISO PMID:10051703; ISO from CTD PMID:16792590; ISO PMID:19439981; 2 more | severity, ISO PMID:20486920 | susceptibility, ISO PMID:20159242
- RT1-Ha (RT1 class II, locus Ha): susceptibility, ISO PMID:21814517
- RT1-Hb-ps1: ISO from CTD PMID:16792590 | susceptibility, ISO PMID:21814517
- RT1-M3-1: ISO from CTD; ISO PMID:15611928 | susceptibility, ISO from OMIM
- Runx1: ISO PMID:21803869
- Runx3: ISS from MouseDO
- Ryr1: ISO from ClinVar PMID:25741868
- Samd9: ISO from ClinVar PMID:28492532
- Samd9l: ISO from ClinVar PMID:28492532
- Scgb1a1: IEP PMID:12921604; ISO PMID:15467329 | susceptibility, ISO PMID:21255142
- Scgb3a2: ISO from CTD; ISO from ClinVar; ISO PMID:15531759; 2 more | severity, ISO PMID:18089940 | susceptibility, ISO from OMIM; ISO PMID:11813133
- Scn10a: ISO from ClinVar PMID:28492532
- Scn11a: ISO from ClinVar PMID:25741868
- Scn2a: ISO from ClinVar PMID:12620097
- Scn4a: ISO from ClinVar PMID:1310898
- Scn5a: ISO from ClinVar PMID:20129283
- Scn9a: ISO from ClinVar PMID:28492532
- Scnn1b: ISO from ClinVar PMID:25741868
- Sell: ISO PMID:21437035; ISO PMID:21515793
- Serpina1: IEP PMID:20118217
- Serpine1 (serpin family E member 1): IEP PMID:18594148 | severity, ISO PMID:19703828 | susceptibility, ISO PMID:19063817
- Serpine2: susceptibility, ISO PMID:21436250
- Sftpa1: IEP PMID:15816355; IEP PMID:18802356; ISO PMID:16629790; 1 more
- Sftpb: IEP PMID:15816355; ISO PMID:11472974; ISO PMID:16629790; 1 more
- Sftpc: ISO PMID:11472974; ISO PMID:16629790 | susceptibility, ISO PMID:19910179
- Sftpd: IEP PMID:18802356; ISO PMID:11472974; ISO PMID:16629790; 2 more
- Slc11a1: ISO PMID:12847242
- Slc12a6: ISO from ClinVar PMID:25741868
- Slc18a3: IEP PMID:17328924
- Slc22a1: IEP PMID:17328924
- Slc22a5: ISO from ClinVar PMID:15714519
- Slc2a1: ISO from ClinVar PMID:25741868
- Slc2a10: ISO from ClinVar PMID:17935213
- Slc39a13: ISO from ClinVar PMID:28492532
- Slc52a3: ISO from ClinVar PMID:21512156
- Slc5a7: IEP PMID:17328924
- Slc6a4 (solute carrier family 6 member 4): susceptibility, ISO PMID:19806585
- Slx4: ISO from ClinVar PMID:21240277
- Smarca2: ISO from ClinVar PMID:25533962
- Socs1: ISO PMID:19968634
- Sod1: ISO from CTD PMID:22867017
- Sod2: ISO PMID:15743779; ISO from CTD PMID:28208751
- Spata7: ISO from ClinVar PMID:25741868
- Spg11: ISO from ClinVar PMID:26467025
- Spink5: ISO PMID:15005725; ISO PMID:19534795
- Spop: ISO from ClinVar PMID:25741868
- Sprr2b: ISO from CTD PMID:21912604
- Stag2: ISO from ClinVar PMID:28492532
- Stat1: ISO from ClinVar PMID:28492532
- Stat4: ISO from CTD PMID:28807506 | treatment, IEP PMID:18211752
- Stat6: IEP PMID:19087723 | treatment, IDA PMID:16083555
- Stk11: ISO from ClinVar PMID:24033266
- Synj1: ISO from ClinVar PMID:28492532
- Szt2: ISO from ClinVar PMID:25741868
- Tab1: ISO PMID:19968634
- Tac1: ISO PMID:11031342
- Tacr1: IEP PMID:16409782; IEP PMID:17392578; ISO PMID:8240667
- Tacr2: ISO PMID:19880429; ISO PMID:20175803
- Taok1: ISO from ClinVar PMID:25741868
- Tap1: susceptibility, ISO PMID:12640628
- Tbx1: ISO from ClinVar PMID:28492532
- Tbx21: IMP PMID:16626511; ISO from CTD PMID:15806396; ISS from MouseDO | treatment, IAGP PMID:24107858; IEP PMID:16635408; IEP PMID:18186587; 1 more
- Tbxa2r: ISO from GAD PMID:15118671 | severity, ISO PMID:15805995 | susceptibility, ISO PMID:12000493
- Tert: ISO from ClinVar PMID:25741868
- Tgfb1: IEP PMID:18366906; ISO from CTD PMID:16365456; ISO PMID:18711258; 6 more | onset, ISO PMID:17673695
- Tgfbr1: ISO from ClinVar PMID:25741868
- Tgfbr2: ISO from ClinVar PMID:21270064
- Thbd: ISO PMID:20709825
- Thsd4: treatment, ISO PMID:32119686
- Timd4 (T-cell immunoglobulin and mucin domain containing 4): susceptibility, ISO PMID:19392790; ISO PMID:20727045
- Timp3: ISO from CTD PMID:16926187
- Tlk2: ISO from ClinVar PMID:28492532
- Tlr1: susceptibility, ISO PMID:18547625
- Tlr10: susceptibility, ISO PMID:18547625
- Tlr2: ISO PMID:18202345; ISO PMID:18787777; ISO PMID:19148143 | severity, ISO PMID:22402138 | susceptibility, ISO PMID:19096003; ISO PMID:20685742; ISO PMID:20815312
- Tlr3: IMP PMID:21364926; ISO PMID:17434873; ISO PMID:17610940; 1 more
- Tlr4: ISO PMID:19067129; ISO PMID:19330007; ISO PMID:20628601; 1 more | severity, ISO PMID:16266379 | susceptibility, ISO PMID:15356557
- Tlr6: susceptibility, ISO PMID:15266299; ISO PMID:18547625
- Tlr7: sexual dimorphism, ISO PMID:18682521
- Tlr8: sexual dimorphism, ISO PMID:18682521
- Tlr9: ISO PMID:20016192 | severity, ISO PMID:20072849 | susceptibility, ISO PMID:18312481
- Tnc: ISO from CTD PMID:16115819; ISO PMID:16115819; ISO PMID:17125141; 2 more | susceptibility, ISO PMID:18305139
- Tnf: IEP PMID:35202642; ISO from CTD PMID:12356572; ISO from ClinVar PMID:12759288; 6 more | susceptibility, ISO from OMIM; ISO PMID:19196817
- Tnfrsf13b: ISO from ClinVar PMID:16007086
- Tnfrsf1a: ISO from ClinVar PMID:16508982; ISO PMID:20484920
- Tnip1: ISO from CTD PMID:24453940
- Trnt1: ISO from ClinVar PMID:28492532
- Trpa1: IEP PMID:27236325; ISO from CTD PMID:19458046; ISO PMID:33873095 | treatment, ISO PMID:30440113; ISO PMID:32570040; ISO PMID:35928613; 1 more
- Trpm8: IEP PMID:27236325
- Trpv1: treatment, ISO PMID:35928613
- Tslp: IEP PMID:28972901; ISO PMID:18757241; ISO from CTD PMID:21804549; 1 more | susceptibility, ISO PMID:21804548
- Tspear: ISO from ClinVar PMID:22678063
- Ttc19: ISO from ClinVar PMID:25741868
- Ucn: IEP PMID:16427607
- Ugp2: ISO from ClinVar PMID:25741868
- Unc80: ISO from ClinVar PMID:28492532
- Ung: ISO from ClinVar PMID:17029639
- Ush1c: ISO from ClinVar PMID:10973247
- Uts2: IEP PMID:17045018
- Vdr: ISO PMID:15282200; ISO PMID:19622139; ISO PMID:21103062 | severity, ISO PMID:24007655 | susceptibility, ISO PMID:31541492; ISO PMID:36839181
- Vegfa: ISO from CTD PMID:11907124; ISO PMID:19178538
- Vip: IDA PMID:21419198; ISO PMID:16782752
- Vps13b: ISO from ClinVar PMID:28492532
- Wdr19: ISO from ClinVar PMID:23683095
- Wdr36: ISO from CTD PMID:19198610
- Whrn: ISO from ClinVar PMID:21569298
- Wwox: ISO from ClinVar PMID:28492532
- Zpbp2: ISO PMID:19732864; ISO PMID:22626592; ISO PMID:23546690; 1 more | sexual dimorphism, ISO PMID:26671913

Genes annotated directly: ISO from ClinVar (47):
- Ankrd11 (ankyrin repeat domain 11)
- Apc (APC regulator of WNT signaling pathway)
- Arid1a (AT-rich interaction domain 1A)
- Arid1b (AT-rich interaction domain 1B)
- Arid2 (AT-rich interaction domain 2)
- Atp2b1 (ATPase plasma membrane Ca2+ transporting 1)
- Bptf (bromodomain PHD finger transcription factor)
- Brwd3 (bromodomain and WD repeat domain containing 3)
- Cachd1 (cache domain containing 1)
- Cacna1d (calcium voltage-gated channel subunit alpha1 D)
- Camk2b (calcium/calmodulin-dependent protein kinase II beta)
- Champ1 (chromosome alignment maintaining phosphoprotein 1)
- Cic (capicua transcriptional repressor)
- Crebbp (CREB binding lysine acetyltransferase)
- Ctcf (CCCTC-binding factor)
- Dscam (DS cell adhesion molecule)
- Elp2 (elongator acetyltransferase complex subunit 2)
- Ep300 (EP300 lysine acetyltransferase)
- Fbxw11 (F-box and WD repeat domain containing 11)
- Fgfr1 (Fibroblast growth factor receptor 1)
- Fkbp5 (FKBP prolyl isomerase 5)
- Frmpd4 (FERM and PDZ domain containing 4)
- Grin2b (glutamate ionotropic receptor NMDA type subunit 2B)
- Hecw2 (HECT, C2 and WW domain containing E3 ubiquitin protein ligase 2)
- Hnrnpu (heterogeneous nuclear ribonucleoprotein U)
- Hspb1 (heat shock protein family B (small) member 1)
- Hydin (Hydin, axonemal central pair apparatus protein)
- Il1rapl1 (interleukin 1 receptor accessory protein-like 1)
- Kiaa1210 (KIAA1210 homolog)
- Kmt5b (lysine methyltransferase 5B)
- Ltbp4 (latent transforming growth factor beta binding protein 4)
- Magel2 (MAGE family member L2)
- Matr3 (matrin 3)
- mt-Nd4 (NADH dehydrogenase 4, mitochondrial)
- Ophn1 (oligophrenin 1)
- Pnkp (polynucleotide kinase 3'-phosphatase)
- Pomt2 (protein-O-mannosyltransferase 2)
- Sash3 (SAM and SH3 domain containing 3)
- Scaf1 (SR-related CTD-associated factor 1)
- Shank3 (SH3 and multiple ankyrin repeat domains 3)
- Slc34a3 (solute carrier family 34 member 3)
- Stt3a (STT3 oligosaccharyltransferase complex catalytic subunit A)
- Topors (TOP1 binding arginine/serine rich protein, E3 ubiquitin ligase)
- Tubb5 (tubulin, beta 5 class I)
- Ube2a (ubiquitin-conjugating enzyme E2A)
- Wdr81 (WD repeat domain 81)
- Zeb2 (zinc finger E-box binding homeobox 2)

Shown not to apply (49):
- Zpbp2 : no association, ISO PMID:22626592
- Npsr1 : no association, ISO PMID:15990798; ISO PMID:18340359
- Cyp2r1 : no association, ISO PMID:21810276
- Ctla4 : no association, ISO PMID:16926542
- Hnmt : no association, ISO PMID:15693910; ISO PMID:16205835; ISO PMID:17651147
- Chia : no association, ISO PMID:20226308
- RT1-Bb : no association, ISO PMID:23331206
- Cd14 : no association, ISO PMID:15741437
- Elp1 : no association, ISO PMID:12774215
- Abo : no association, ISO PMID:19771478
- Gstp1 : no association, ISO PMID:16176403
- Tbx21 : no association, ISO PMID:12938094
- Il13ra1 : no association, ISO PMID:10686479; ISO PMID:17392323
- Ltb4r (leukotriene B4 receptor): no association, ISO PMID:23167751
- Cx3cr1 : no association, ISO PMID:17505143
- Tlr9 : no association, ISO PMID:21324137
- Dpp10 : no association, ISO PMID:19672052
- Scgb3a2 : no association, ISO PMID:18201431
- Tnf : no association, ISO PMID:12530118
- Ltc4s : no association, ISO PMID:20128419; ISO PMID:28275397
- Phf11 : no association, ISO PMID:19386584
- Cysltr1 : no association, ISO PMID:16771777; ISO PMID:16776674
- Alox5ap : no association, ISO PMID:12911785; ISO PMID:15784112; ISO PMID:20128419
- Ccr5 : no association, ISO PMID:23454776
- Prg2 : no association, ISO PMID:11067904
- Il1rl1 : no association, ISO PMID:34741482; ISO PMID:34964571; ISO PMID:34977013
- Il4 : no association, ISO PMID:20524005
- Spink5 : no association, ISO PMID:15753894; ISO PMID:19534795
- Il15 : no association, ISO PMID:19133918
- Alox5 : no association, ISO PMID:12911785; ISO PMID:20128419
- Tlr3 : no association, ISO PMID:14987294
- Glcci1 : no association, ISO PMID:24131825
- RT1-Db1 : no association, ISO PMID:23331206
- Serpine1 : no association, ISO PMID:19604112
- Il16 : no association, ISO PMID:15784111
- Il17a : no association, ISO PMID:22312940
- Tgfb1 : no association, ISO PMID:19136038; ISO PMID:19533439
- Tlr4 : no association, ISO PMID:19159017
- Il13 : no association, ISO PMID:11678850
- Il17f : no association, ISO PMID:22312940; ISO PMID:22812194
- Irf1 : no association, ISO PMID:11069564
- Nos2 : no association, ISO PMID:10673365; ISO PMID:16703578; ISO PMID:17177683
- Cma1 : no association, ISO PMID:15248847
- Lta : no association, ISO PMID:12530118
- Adam33 : no association, ISO PMID:16893396
- Gc : no association, ISO PMID:24745702
- Vdr : no association, ISO PMID:20124605; ISO PMID:21810276; ISO PMID:37407930
- Ptgdr : no association, ISO PMID:22182808
- Nos3 : no association, ISO PMID:10673365

Further genes annotated to more specific terms (36):
- Lpcat1 (lysophosphatidylcholine acyltransferase 1)
- Tenm3 (teneurin transmembrane protein 3)
- Herc2 (HECT and RLD domain containing E3 ubiquitin protein ligase 2)
- Sema3d (semaphorin 3D)
- Postn (periostin)
- Hspa1b (heat shock protein family A (Hsp70) member 1B)
- Nfkbia (NFKB inhibitor alpha)
- Stip1 (stress-induced phosphoprotein 1)
- Ptgs1 (prostaglandin-endoperoxide synthase 1)
- Rora (RAR-related orphan receptor A)
- RT1-S3 (RT1 class Ib, locus S3)
- Tap2 (transporter 2, ATP binding cassette subfamily B member)
- Ifngr2 (interferon gamma receptor 2)
- RT1-DOa (RT1 class II, locus DOa)
- Trem1 (triggering receptor expressed on myeloid cells 1)
- Prkd1 (protein kinase D1)
- Ptger1 (prostaglandin E receptor 1)
- Lrrc3c (leucine rich repeat containing 3C)
- Ppia (peptidylprolyl isomerase A)
- Cacng6 (calcium voltage-gated channel auxiliary subunit gamma 6)
- Trpv5 (transient receptor potential cation channel, subfamily V, member 5)
- Prkca (protein kinase C, alpha)
- RT1-A2 (RT1 class Ia, locus A2)
- Rcbtb1 (RCC1 and BTB domain containing protein 1)
- Fancc (FA complementation group C)
- Trpv4 (transient receptor potential cation channel, subfamily V, member 4)
- Ptgir (prostaglandin I2 receptor)
- Trpa1<em1Gne>
- Trpv2 (transient receptor potential cation channel, subfamily V, member 2)
- Ptger4 (prostaglandin E receptor 4)
- Hspa1a (heat shock protein family A (Hsp70) member 1A)
- Cdh17 (cadherin 17)
- Il7r (interleukin 7 receptor)
- Pkdcc (protein kinase domain containing, cytoplasmic)
- Pgap3 (post-GPI attachment to proteins phospholipase 3)
- Hlx (H2.0-like homeobox)
